# PMC5287109-supp Gad.290940.116 Supplemental Table 1.xlsx-DMEM V MEM24 DMEM up-TargetID

Organism: Homo sapiens
Source: Enrichr library Rummagene signatures
Set type: gene sets mined from supplementary tables of open-access papers
Resource: https://rummagene.com/

Labelled up (1345):
PSG4 LHPP SUCLG1 NAP1L1 PRMT2 CENPM CENPP GMPR FARP1 GCDH CPNE1 MAPK12 SLC25A11 TBL3 METTL1 STARD5 GSTM1 PTTG3P SLC29A4 DAB2 ECT2 FZD7 NCAPG RRP7A SHMT1
EEF2KMT FLII APOBEC3D GCNT2 ASAP3 SIGMAR1 LUM FAM89A CEP104 CSTF3 PAXIP1 KIFC1 SLC25A13 YIF1A TLE6 PLCG1 UHRF1 TMEM201 TDRD7 PKIA INCENP TMEM141 CKS2 KLRG1 RFX5
ZMYND19 RAB17 HAUS4 PPAN-P2RY11 PHF19 RBBP9 ERMP1 COMMD4 TUB PRKCZ CHSY3 RTN4 KDM1A ANKS1A PUSL1 ADSL NPHP1 AGAP3 CDK9 MOB3B VCP PCLAF ZWINT PSMC3 CRYL1
ATP7B EEF2K DCPS GINS3 ACYP1 PCYT2 CYP27A1 NQO2 SSX9P MAPK7 TMTC4 RPS26P11 GSTM2 EIF2B3 PSMB10 GCSH HDHD3 LSS ACAD10 GSTO1 P3H3 EXOSC4 UNK TRPV2 VRK1
ISM1 TMEM109 APOO NEDD9 PCBP4 SSX2B TFF3 ACSBG1 MELK MLANA HIGD2A DPP7 ANTXR1 PRIM1 SRI BOLA2 RFPL2 POGLUT3 IGSF11 UCKL1 PDGFD TARBP1 SSX7 MTHFD1 UBAC2
SSBP4 OLFM1 TTK CERCAM SSX8P FNTB ADA CCDC88A STMN1 MTFP1 NUF2 HAS2 HNRNPU CDK5 TRIP10 NUDT6 HNRNPD FABP7 POLR3G PLOD2 RPL36 LRRC20 PHF23 ABHD14A PAQR8
TAX1BP3 NSFL1C NDC80 PCDH7 ZFAND2B CPVL SPR TDO2 SULT1A1 RDH13 SEMA5A KATNB1 ADI1 ACAD9 ZNRD2 MAGEE1 FOXRED2 ATAD3A PRKD3 SLC25A15 MRPL11 NCAPH2 FAHD2B FAM174B GPR37
NHERF1 RGS12 MTX1 TACC3 AMY2A RUMY4 AKR7A3 ACTR1B TRIP13 DHRS13 PLCG2 FAM86B2 TUBGCP5 RFPL3 OMA1 STOM FXYD6 NMRAL1 ACY1 CBX2 DCTN1 IRF4 PDIA5 GPI FAM177A1
PSEN2 TYRO3 ANG NDUFA7 GTSE1 SPACA6 CBR3 TMEM54 BZW2 FABP5P3 RTP4 B9D1 BCKDHB PIGU TTYH3 PLAAT1 GMNN FANCE NIN NBL1 FNBP1L GALT PRPS2 TLE5 BCKDK
CNTNAP1 TMEM177 MT1X PPFIBP2 TIPE1 DYNC2I2 DHRS11 SLC25A10 ST8SIA2 FANCB PYCR3 RPS6KA5 CAPN3 CCNB2 MC1R DNAJC9 RNF213 SNX7 ZGPAT CCNG1 SNRNP70 PMF1-BGLAP HMGN3 PROCR MAP3K6
NUP205 PAICS SARS2 DONSON DARS2 PKN3 RNF31 DFFA STRADB PSME3 NEK2 FKBP1A PIP4P2 FANCI SMPD2 CALD1 EFNA4 ENPP2 CD320 LMF2 FHOD1 ASAH1 CDC16 SLC39A8 DCLK1
APOBEC3H KAT2B UFSP1 SLC24A5 RFC4 NAV2 METRN NAP1L4 FBXL6 MMACHC CCDC24 SLC11A2 ACAA1 PRAG1 HIGD2B GGH ST6GAL1 EBPL ANLN PRMT7 ATP5F1D CTCFL PANX1 LDHA TYMS
CEP85 XPNPEP1 UGCG UBE2T PFKFB4 BRD9 WFS1 POLD1 SIRPA LIG1 CDKN3 ARMC6 RUMY3 CCDC34 HSPB8 CBR4 FAH CTSK VARS1 SPIRE2 BLM GAB4 INPP4B LSM5 OAS2
RRM2 IFI27L2 TOMM40L SS18L1 MSH2 HSPA14 SGSH TOP1MT FKBP1C LYRM2 MED25 APEH TTYH2 WDR91 TOR3A ACAT2 CDCA8 PAFAH1B3 MLPH ERGIC1 PKMYT1 COA3 HMGN2 HES6 ZNF689
BAIAP2L1 GLDC ROPN1 CSE1L HAUS7 VPS16 ARNT2 D2HGDH SACK1H FUT8 DNM1L DGKQ TRIM43B TMEM97 ABCC2 PNKP SLX1B SPC25 RAP2A DOCK10 HACL2 DIAPH3 GSTM5 TNS1 GRAMD1A
TBC1D14 ALG9 CEACAM5 GCAT CENPU POP5 AMDHD2 SLC29A1 PMPCA NIT2 G6PC3 PBK BUB1 NCAPD3 TRIM63 STAU2 ESPL1 SLX4 PIK3R2 WDR81 ACOX3 GOLM1 TYRP1 FOXM1 FAM167B
XRCC1 YIF1B NDUFAF3 COQ2 PTGFRN DEF8 FAHD2A ATP10A TRIM49C ZDHHC16 ASIC1 MCM8 VLDLR UBXN2A PLSCR1 TMSB15A BPHL IVNS1ABP HPGD IAH1 PLK1 STK39 GCNT3 RRBP1 VEPH1
STK25 ELOVL1 SEMA4F WDFY1 SLC38A10 RNPEP CPT1C DBN1 SLC4A2 MYB SSX6P STXBP6 KRT27 TPI1 IFNAR2 CDK5RAP3 LIX1L VWF TRMT2A DEPDC1 CCDC28B CEP295 DTWD2 SAAL1 SLC35F1
VPS26B SOX9 PIGQ PSRC1 PPM1H KRTAP19-3 ACD PRC1 EEIG2 MCCC1 TRAP1 RPS26 PLEKHO2 MT2A FBLN1 ADORA1 FUS NUDT1 ARHGEF16 ZNF703 DLL3 MSRB1 KIF11 NAE1 MYO9B
HERC2 CYFIP1 RANBP1 TEAD4 PAM16 TNFSF12-TNFSF13 SLC22A17 CLN6 KIF4A PRORP XRCC3 PSMD1 TMEM120A SGK3 TRIM49B PSG9 C1QTNF6 CDCA5 TLNRD1 CXCL1 PARP1 ROPN1B NRP2 CRTAP RACGAP1
BIRC5 ZMYND8 HSD17B11 GBP3 SELENOM HELLS FAM86B1 SNX10 ELAC2 FCGR2A ADD3 QDPR RFXANK LRP8 FCRLA NASP CHST14 HSPA2 TSPAN6 STEAP1B ARRB1 BDH1 MCOLN2 FBXO2 APH1B
RGS1 TRIM49D1 SLC35B2 PTTG2 GBP2 TRPT1 PKNOX2 ATM KIF1C QPRT ESCO2 CACNB3 CRYZ UBASH3B CEP55 POC1A BCAP29 E2F2 NUP93 MFAP3L ACO2 FXYD6P3 NCALD DNASE2B DDX11L8
EML3 ACACB CENPN OGDHL KYAT1 MCM7 PODXL2 COMTD1 CARHSP1 SSX3 MAPK3 TNFSF12 TMEM160 RCAN3 CTSV BARD1 BRD3OS SSX5 KANK1 NCKAP5 TMOD2 EIF3K SULT1A3 PSG1 GINS2
ASB9 CKAP2 MATK TMEM98 GNPTG BRI3BP SNRNP25 MCM3 MPP2 KLF15 PNKD RGL1 CAMK2G KIF14 ENC1 CEACAM6 ISOC2 LRR1 RTTN ITSN1 PRR5 HSDL2 GAPDHS TMEM50B DEPDC1B
HYAL2 DUT TRIM64C ITPKA GDPD5 ADAM23 NDST2 PRMT1 DOCK7 EPS15L1 LRRC45 GEMIN4 SPAG5 DGCR6L MCM4 PSMA2 MITF UAP1L1 PGM1 CCNE2 EMILIN2 TRAPPC2L RUSC1 CCDC138 LONRF1
RUMY2 CTLA4 KRABD3 PDK3 TK1 WDR90 NUDT2 SNX8 CPN1 NRBP2 MOCS1 AMY1C SESTD1 EPHA3 SLAIN1 PSIP1 CHAF1A CTSA POP1 CRACD SLC39A10 ACLY PEMT POLE2 CYB561A3
SACS WDR55 CDC25C TBC1D10B SSX4 GMPPA PCSK7 CTPS1 ITFG2 SLX1A BCL2A1 NSMCE4A GSS C2CD5 NAPRT FOXRED1 SNRNP35 IGFBP4 PACSIN3 MRPL41 LGMN SLC15A4 MERTK SPC24 SPG7
MTMR4 CENPE CDK10 FANCG IVD PPIC IGSF3 CACHD1 RBPMS2 ENTREP3 NAGLU TUBG2 RUMY1 TBCB DCXR AKR7A2 LZTS1 SDHAF3 POLQ HIBCH ZNF688 SPIDR BRCA1 STOML1 BAX
CDCA7 VEGFB DNAJC17 KIF2C UCK2 PHKB BAIAP2L2 LYPLA1 CTSC RAD51AP1 IMPA2 PIR NSMCE1 ST3GAL6 RAI14 THOC3 KREMEN2 TNFRSF21 TEAD2 B4GALNT1 SRM BNC2 TMEM132A SGO1 GLMN
CYB5R1 TGM2 AMY1A TBCD SUMO2 MRPL12 TRPM1 ITGA9 TBC1D7 SSX4B MLLT11 HNRNPAB RHOT2 SRBD1 GTF3C6 CDC25B HPS4 NXNL1 NFE2L3 SLC25A1 MAGED2 B4GALT7 CDCA4 TSPAN10 SNX5
TAF1C SKA1 UNG PML GPM6B CYB5A RPS6KA4 DSTYK REEP6 NUDT22 CLCC1 ATP10B VPS25 TROAP CBX1 ABCB6 RFC3 UBL7 PCYOX1L GPS1 MICAL1 MARCKSL1 FAM234A HJURP MYO10
RGS20 INF2 HMBS TYSND1 GATB TESK2 SIDT2 IFI27 BCKDHA CPTP SSX1 IGFBP5 CEP192 SUV39H1 CTNS SLC71A2 SUMF1 MRE11 UBE2C FEN1 CSPG4 TMEM44 ATAD3B CENPI NUP155
ITPKB MCOLN1 TRIM28 GPSM2 PABIR2 DLGAP5 CHTF18 APOBEC3G RFPL4AL1 UNC45A CHRNA5 TMC6 CDC45 KIF20A NAA38 HAGHL SLC47A2 PDE3A TTF2 CDC7 XYLB MAP4K2 ATP2B4 SELENBP1 BUB1B
ZMYM3 PLA2G4A TRIM49D2 ATRIP TSPO MRPL20 METTL9 MYO19 ALDH16A1 GABRA5 KDELR3 RPUSD3 USP1 ATOX1 RECQL4 ALKBH4 C8orf44-SGK3 SKP2 OGFRL1 CENPH CCNB1 USP5 PIK3C2B DERA OCA2
DCTPP1 IFT122 NHLRC3 LRRC3 SMUG1 HSBP1 CENPF ATL3 DLX5 WEE1 GAS1 STAT1 HMGB2 SYNGR1 SULT1A4 DHCR24 ERCC6L TRIM49 FHL1 FAM162A ORC6 CYB561D2 RPL13 LAMA1 COMMD9
SLC2A6 ABHD11 CCNA2 ATAD3C HINT2 POLA2 PI15 IRX6 ZFYVE16 TUBA3C SPRYD4 CTTN TUBA1A TMEM237 ANKRD26 ZWILCH RBL1 DTL KIF15 SLC19A1 TIMP2 AURKA RLBP1 RER1 LXN
SLC26A4 CINP RPL14 P2RX6 PRKCH LRATD2 FANCD2 PLSCR3 SPATS1 RAB27A LRRCC1 KNTC1 PTTG1 NRROS RHBDF2 RNF19A PLP1 SMPDL3A WDFY2 TPD52 IPO4 GGCT PSMD3 CDK2 CHCHD10
ELOVL2 IFT38 CHCHD5 TMEM128 OAS3 TRIM64B ANGPTL2 SLC45A2 MPST IFI44 BCL11A SLC25A40 TSPAN3 HAUS1 TBC1D31 ADCK5 LPCAT3 PCNA FSD1 CHAF1B SETDB2 UNKL DNMT1 BIRC7 FANCL
PSG3 HAUS8 DUSP22 CNPY4 PYCARD AMOT SRPX SACK1D ASH2L NICN1 USP48 MIPEP SLC68A1 RHOJ SLC19A3 MLST8 WRAP53 SPIN4 NECAB3 IKBIP AGTRAP CDK12 FABP5 NPM3 RMI1
KIF17 PAQR4 PPP1CB GLIPR2 FASN ALDH7A1 FAABTP ST3GAL4 SHCBP1 RNASEH2A HPS1 POMGNT1 OSBPL5 LMNB1 CCNF STUB1 GSTM4 UROD LAPTM4B DPYSL3 SEMA6A HADH PLXNA1 LPCAT4 MRPL23
FRMD6 ITGB3BP HMMR MTFMT ANKRD9 NCAPD2 ASPM TRIM77 NUSAP1 GRAMD4 LRRFIP2 TMEM106C ASXL1 MSH6 TMED1 KCNN2 ARMC9 WDR4 MICOS10-NBL1 PTGES2 MED12 FBXL2 GBP1 CHCHD6 FIBP
TCF25 CHST12 CDT1 DGAT1 SMC2 DSCC1 UBXN11 MSTO1 CDCA3 ERBB3 PLA1A GALE DCK CCND3 PARVB SPARC TCIRG1 MTFR1 SLC25A23 ANTKMT CXCL3 DDX12P TMEM175 PFKM CDC20
AMY2B AMY1B RFPL1 STX7 GJB1 MCM10 SPDL1 MRPS26 CKAP2L RFC2 LFNG ZDHHC12 F12 MCM6 MAP7 FAR2 RMND5B NTHL1 IPO9 TAF6L TUBG1 BCAN USP13 MELTF OSGEP
LSAMP RIPK4 CCDC77 ACSF2 ZFYVE19 MGMT TRIM64 RRP7BP PDCD5 MSI2 TFAP2A IDH2 EDNRB TUBA3D TPX2 DCT SERINC5 TSPAN14 FIGNL1 PIMREG ABCC4 BOP1 STIL TRAF3IP2 GALK1
CD200 TNFAIP3 PPP2R2D TRIM51G VPS28 ARL4C AKAP12 PLXNC1 HCFC1R1 TRIOBP DHFR EXO1 PPAN CKLF NLGN1 MAP3K11 RENBP BCAS3 SLC37A4 NAGPA EZH2 TMEM131L GCA PDSS1 PLEKHH1
TMPO CEACAM1 NDUFB10 POLR2I PSG6 STEAP1 ASF1B CCNQ TUBGCP6 VWA8 ZNF518B EMG1 HOMER2 FGD1 HMGN5 PSG8 ANXA6 SMYD3 PGAM5 KCTD12 NARF ARHGEF6 ANKRD33 IDE OSBPL1A
WDR77 TUBB3 GAB2 CD83 PRR11 GINS4 NT5DC2 PTRH1 LGALSL DESI1 ST6GALNAC4 DYNC1I1 CENPA PLEKHG3 KIF4B TRADD CHMP6 MRPL15 DIPK1B CXCL2 TFB1M SGCD SUCLG2 INO80B SOX18
SLC33A2 DIPK1A GNPTAB CEP78 CDC25A RPP21 MAGED1 BOK IFI27L1 SCARB1 PALLD PLK4 DGCR6 ANKRD39 TOP2A EED SHPK GAD1 LMNB2 TIPIN KIF23 NME4 CENPT CHEK1 PPA2
DDX46 GALNT11 NARS2 TIGD5 GAMT POLR3K KIF22 ANKRD16 CDCA7L SGSM2 TRIM51 OR7A10 PGP HEXD FSTL1 TNFRSF14 CENPK PDLIM7 PPEF1 FMNL2 RFC5 WFDC1 POLA1 EHBP1L1 ATAD2
MCM2 HNRNPA2B1 ST8SIA1 TTC12 MTFR2 BACE2 IDH3G CEACAM7 ITGB1BP1 MREG PSMB6 PFKL CDK18 CHURC1-FNTB MAPKAPK3 LRRK2 CALM3 AKR7L NDUFA3 NPAT PMF1 SH3GLB2 TIMELESS CTSL RAB38
PLS3 KLHDC4 BOLA2B RAD51D DDX11 CENPQ DENND2B ATG3 SGO2 ECM1 ANKS1B BLVRA PCOLCE2 RNF144A EPHX2 AURKB GMPPB SRGN TRIM43 MND1 SRSF2 SNRPA TMEM14A JADE2 MED22
FDFT1 MAD2L1 TPCN2 COPS6 SULT1A2 KHSRP PRMT6 OR7A17 SORD GSTZ1 PIGB CDK5R1 SORBS1 SMAD6 COQ3 MCM5 CCNE1 ALAD CHD1L KCNIP3 CLYBL NCAPG2 CCHCR1 PHACTR1 APOLD1
PSG7 APOBEC3F ENG PARD6G RAD54L TUBB INTS1 ACCS SMC4 APOBEC3B TBC1D16 RRM1 FBXL7 NUDT14 MUTYH SSX2 MRPL17 AARS2 SLC2A1 SOX10 TMEM140 MOV10 POLRMT FARSA CIP2A
RFPL4A NT5C NUDT18 SLC47A1 PDCL3 ECHDC3 DHFR2 CCNO BSCL2 CDCA2 MNS1 OIP5 SRSF7 GOSR2 DAAM2 MCRS1 DBNL SORT1 DSN1 SLC27A3

Study: PMC5287109
